adermatoglyphia
Rattus norvegicus, Rat Genome Database disease ontology annotations

A skin disease characterized by lack of epidermal ridges on the fingers, toes, palms and soles that has material basis in heterozygous mutation in the SMARCAD1 gene on chromosome 4q22.3.

Identifier: DOID:0111357
Synonyms: absence of fingerprints; ADERM; ADG; congenital absence of fingerprints; immigration delay disease; isolated congenital adermatoglyphia
Parent terms: is a autosomal dominant disease; is a Genetic Skin Diseases
Evidence codes: ISO sequence orthology

Genes annotated directly (1):
- Smarcad1 (SNF2 related chromatin remodeling ATPase with DExD box 1): ISO from CTD; ISO from OMIM; ISO from ClinVar PMID:25741868
